embryonic morphogenesis
Homo sapiens, Harmonizome dataset GO Biological Process Annotations 2015

The process in which anatomical structures are generated and organized during the embryonic phase. The embryonic phase begins with zygote formation. The end of the embryonic phase is organism-specific. For example, it would be at birth for mammals, larval hatching for insects and seed dormancy in plants. (Gene Ontology, GO_0048598)

Link: http://amigo.geneontology.org/amigo/term/GO:0048598
Set type: biological process

Genes (405):
ABR, ACD, ACVR1, ACVR2A, ACVR2B, ADM, AFF3, AHI1, ALDH1A2, ALDH1A3, ALX1, ALX3, ALX4, AMOT, APLNR, ARFRP1, ARL13B, ASXL2, ATOH1, ATP6V1B1, ATP8A2, AXIN1, B9D1, BBS4, BBS5,
BBS7, BCR, BLOC1S5, BMP4, BMP7, BMPR1A, BPNT2, C2CD3, CCDC39, CCDC40, CDKN1C, CDON, CECR2, CELSR1, CER1, CFC1, CFC1B, CFL1, CHD7, CHRD, CHRNA10, CHRNA9, CHST11, COL11A1, COL2A1,
CRABP2, CREBBP, CRIPTO, CTHRC1, CTNNB1, CUL3, CYP26B1, DACT1, DICER1, DKK1, DLD, DLG1, DLL1, DLL4, DLX2, DLX5, DLX6, DNAAF1, DNAAF19, DSCAML1, DVL1, DVL2, DVL3, DYNC2H1, ECE1,
EDN1, EIF4A3, EN1, ENG, EOMES, EPB41L5, EPHB2, ESRRB, ESX1, EXT1, EYA1, FBN2, FBXW4, FGF10, FGF2, FGF3, FGF4, FGF8, FGF9, FGFR1, FGFR2, FLT1, FLVCR1, FOXC2, FOXE1,
FOXF1, FOXF2, FOXH1, FOXI1, FOXL2, FOXN4, FOXP4, FRAS1, FRS2, FRZB, FUZ, FZD2, FZD3, FZD5, FZD6, GAS1, GATA2, GATA3, GATA4, GATAD2A, GBX2, GCM1, GDF5, GFI1, GJA1,
GJA5, GJB5, GJB6, GLI2, GLI3, GNA12, GNAQ, GNAS, GPC3, GRB2, GREM1, GREM2, GRHL2, GRHL3, GRSF1, GSC, HAND1, HAND2, HDAC1, HDAC2, HES1, HES3, HHEX, HIF1A, HIPK1,
HIPK2, HIRA, HLX, HMX2, HMX3, HNF1B, HOXA1, HOXA10, HOXA11, HOXA13, HOXA2, HOXA3, HOXA4, HOXA5, HOXA6, HOXA7, HOXA9, HOXB1, HOXB2, HOXB3, HOXB4, HOXB5, HOXB6, HOXB7, HOXB8,
HOXC10, HOXC11, HOXC4, HOXC9, HOXD10, HOXD11, HOXD12, HOXD13, HOXD3, HOXD9, HPN, HSPG2, HTR2B, HYAL1, ID2, IFT122, IFT172, IFT52, IFT54, IFT57, IFT88, IHH, IL10, INSIG1, INSIG2,
IRX5, ITGA8, JAG2, KCNQ4, KDF1, KDM2B, KDM6A, LAMA5, LBX1, LDB1, LEF1, LHX1, LMBR1, LNPK, LRIG1, LRIG3, LRP4, LRP5, LRP6, LUZP1, MAB21L2, MAFB, MBNL1, MDFI, MECOM,
MED1, MEF2C, MEGF8, MEN1, MESP1, MIB1, MICAL2, MIXL1, MKKS, MMP14, MMP16, MSX1, MSX2, MYCN, MYF5, MYH3, MYO15A, MYO6, NAGLU, NAT8B, NCKAP1, NCOA1, NCOA3, NDRG4, NDST1,
NEUROD1, NEUROG1, NIPBL, NKX2-5, NKX3-2, NODAL, NOG, NOTCH1, NOTCH2, NPHP3, NR4A3, NSD1, NTN1, OFD1, OSR1, OSR2, OTOP1, OTX1, OTX2, OVOL2, PAX2, PAX6, PAX8, PBX1, PBX2,
PCDH8, PCGF2, PDGFRA, PDX1, PITX1, PITX2, PKD2, PLPP3, POU3F4, POU4F3, PRKRA, PROX1, PRRX1, PRRX2, PSEN1, PSEN2, PTCH1, PTK7, RAB23, RAC1, RACK1, RARB, RARG, RBP4, RDH10,
RNF2, ROR2, RPGRIP1L, RPL38, RPS6, RSPO2, RSPO3, RUNX2, RYR2, SALL1, SALL4, SATB2, SETD2, SETDB2, SFRP1, SFRP2, SHH, SHOX2, SIX1, SIX2, SIX3, SIX4, SKI, SLITRK6, SMAD2,
SMAD3, SMAD4, SMARCA4, SMO, SOBP, SOCS3, SOX11, SOX17, SOX18, SOX2, SOX9, SP1, SP3, SP8, SP9, SPEF2, SPINT1, SPRY2, SRF, STIL, SUFU, SUPT20H, SYF2, TBC1D32, TBX1,
TBX15, TBX18, TBX2, TBX20, TBX3, TBX4, TBX5, TBXT, TCF21, TCF7, TCF7L2, TEAD2, TENM4, TFAP2A, TGFB1I1, TGFB3, TGFBR1, TGFBR2, TH, TMED2, TMEM107, TMIE, TP53, TP63, TRIM28,
TSHZ1, TSLIG2, TULP3, TWIST1, TWIST2, UGDH, USH1C, USH1G, VANGL2, VAX2, VEGFC, WDPCP, WDR19, WNT1, WNT3, WNT3A, WNT5A, WNT7A, WNT7B, WNT8B, WNT9A, WNT9B, YAP1, ZBTB16, ZBTB17,
ZEB1, ZIC1, ZIC3, ZNF281, ZNF358
